Disease: psychomotor regression-oculomotor apraxia-movement disorder-nephropathy syndrome
Species: Homo sapiens
Database: GenCC gene-disease validity submissions
Identifier: MONDO:0044726

Genes (1):
- SLC30A9 (solute carrier family 30 member 9): moderate (autosomal recessive, Ambry Genetics); definitive (autosomal recessive, ClinGen) PMID:28334855 PMID:34433664; strong (autosomal recessive, Labcorp Genetics (formerly Invitae)) PMID:28334855 PMID:34716203; supportive (autosomal recessive, Orphanet) PMID:28334855; 1 more
